Waardenburg syndrome type 4B
Homo sapiens, Alliance of Genome Resources disease annotations

A Waardenburg syndrome characterized by pigmentary abnormalities of the hair, skin, and eyes, congenital sensorineural hearing loss, and Hirschsprung disease that has material basis in homozygous and heterozygous mutation in the EDN3 gene on chromosome 20q13.

Identifier: DOID:0110954
Synonyms: Waardenburg syndrome type IVB; Waardenburg syndrome with Hirschsprung disease type 4B; WS4B
Parent terms: is a Waardenburg Syndrome Type 4
Evidence codes: IAGP association of genotype and phenotype; IEA electronic annotation

Associated genes (1):
- EDN3 (endothelin 3): implicated via orthology, IEA based on Edn3 (Mmu) | implicated, IAGP
